# SW 1116

Organism: Homo sapiens
Source: Harmonizome dataset Klijn et al., Nat. Biotechnol., 2015 Cell Line Gene Expression Profiles
Set type: cell line
Association: gene-cell line associations by differential expression of gene across cell lines
Measurement: gene expression by RNA-seq

High expression (838):
PTGES2 AXIN1 AGPAT2 BBLN SLC25A25-AS1 PTRH1 SAV1 CDK7 LOC100288152 MUC20 GPX3 ZMYND15 PPP1R26 ARRDC1 GET4 ARHGAP27 SLC2A8 VSIG10 TMEM250 ABTB1 TPRN BATF2 ADAP1 DCUN1D3 CDHR2
BMP4 NICOL1 GPR35 FAM131B ZMYND19 NUB1 NELFB ZMYM5 FTH1 NOXA1 NOC4L IRF1 PERP IFI27 EDF1 NSMF HKDC1 DNPEP EEIG1 MISP PARP12 SURF6 CLCN2 UPK2 TMEM106B
RNPEPL1 MSLN TOR4A PRSS8 CARD19 CAPN15 SHROOM1 TNK2 TRAF7 CARINH CCDC120 RPL7A CDHR5 PRELID2 IL23A ESRRA MUC12 SNORD60 CASKIN1 DGKQ CFB MIR1825 TMEM129 SURF1 MIGA2
PML PRR5L EPB41L1 ASS1 MGAT4B ZBTB7A OAS1 HELZ2 RPL12 EFNA2 LRSAM1 SLC37A1 MAPRE3 PSME2 CXCL16 MAX SERINC2 LOC100506321 SP6 METTL27 LAMP3 INF2 EXD3 ZDHHC12 NORAD
PLSCR1 HLA-G RHBDF2 LOC100130705 DPH7 IFI35 LPIN2 PPP1R26-AS1 SLC16A13 ACSL5 LMTK1 MUC3B HLA-H PARP14 PLEKHG6 MYH14 ANXA4 OGFR BIK HLA-J SLC67A1 TFAP4 DTX3L FBXW5 RNF170
PDXK ABCC6 ZNF721 MRPS2 IER2 TICAM1 BCL2L15 RAP2B TMC5 GLIS2 CHMP4B SAP18 PUS1 MUC3A SLC7A7 HLA-F CFAP73 OAS3 RNF44 PARP4 VDAC1 SMIM15 HNF1A ANKRD9 FOXK1
SPNS2 LOC399900 DNTTIP1 MT-TC MB21D2 CA13 ALDH2 NOTUM ABLIM2 CAPN5 VAV2 PSMB10 MT-TY FUT2 NMU RNF149 CEP170B SLC38A5 LYRM1 SLC7A8 ZNF205 PARP9 NOD1 RABL6 SAPCD2
MYO18A WWC1 PCCA PSME1 MPHOSPH8 GNE TJP3 EGR1 MOB2 SLC9A3 LIPH TMEM139 IRF7 PSMB9 TPRA1 FOS PLCD3 MVP CEL MX1 P2RX4 SLC12A2-DT SERINC5 HES1 COX19
NR1H3 PKP3 ARHGEF37 NT5C3A SLC35A2 PHETA1 ANTKMT MRPL41 SNORD104 SNX8 EVPL MX2 LLGL2 MACROH2A1 SGPP2 LGALS3 TMEM54 LOC400099 MIR4469 NCOR2 SULT2B1 SNORA65 TNFAIP2 HAP1 EFNB1
GTF2IRD1 DND1 TMEM45B TRAF3 PLAAT4 LRRC75B ACY1 TPSG1 IFI6 UBAC1 GGACT PGLS RALGPS1 SLC2A1 SLC16A5 SNORA3B GALE ATG2A SYNGR2 RIN3 NKD2 ETV7 LPAR5 TRIM21 ARHGEF10L
COQ4 ABHD14A-ACY1 ARHGAP26 RAPGEFL1 NPIPA5 GUCY2C ZNF514 SNORA13 CD9 DTX2 GAK IL32 GNPTG FBXW4 UNC93B1 CHPF ENDOG MCRIP2 IFITM3 RPL10 PCK2 ACVR1B CIZ1 NEURL1B ZFYVE27
GLB1L2 TMEM127 EPB41L4A-AS1 SEMA3B RBCK1 ARAP2 THG1L RSPH1 LY6E SLC44A4 MTIF3 ZFP36 NRARP VILL POLR1D SURF2 SLC25A28 CAB39 L3MBTL3 IRF9 PTK6 NOXO1 PCSK6 GLYCTK TNFRSF1B
SP100 WDR13 LOC100129931 ZNF703 TMBIM1 GSKIP CFAP157 CRYL1 COL17A1 GSTK1 RAB40C C15orf62 DDX60 SLC20A2 LGALS9 MIPEP SNHG7 SH3GLB2 SHF RHOF METTL26 LFNG ANXA11 TMEM120B KCNQ1
UBC SLC15A3 PLAAT3 PEX16 FZD7 ATP9A CTBP1-AS ITPK1 HEBP2 ABTB2 ANO9 MT-CO1 FPGS STX4 DYNC2I2 IFIH1 TNIP1 SLC25A25 RNASET2 SLC35D2 MMEL1 IFNGR1 CARNS1 BIN1 EIF2AK1
APOL3 AIMP2 KIZ PARD3B EPB41L4B ARFGAP2 ABHD11 WDR5 ATG9B VTI1A EFL1 HERC6 IL17RE ASB6 CIDEC RPS14 BAIAP2L2 METRNL ELOB LRCH1 TNRC18 MIR1229 EZR LACTB2 RTKN
SHB MICU2 NBL1 KCP PEPD ABCA11P TST SETD9 UBXN1 TAPBPL LINC03040 CDK9 TNIP2 ATP5F1D SNORD36B COMTD1 CNKSR1 CDK8 SPON1 MROH6 EIPR1 RHBDF1 RAC1 ELF3 CXXC5
PITX1 CYP2S1 MAP2K3 DOK4 SOX9 NSMCE1 LRRC75A ZNF768 STK39 TSPAN15 SDCBP2 NDFIP1 DPM2 MYO15B LOC286190 RPLP0 CASK A4GALT SLC9A8 TCF7 RALY ISG15 ZDHHC9 LAP3 DUSP8
MDK EPCAM DAGLA SLC35C1 TLDC2 CMTM8 FBXO34 MICOS10-NBL1 GCC1 ARF6 RELL2 FUT1 SMIM22 CTSA TMT1B RNF43 GSDMB TMUB1 CNPPD1 SLC49A4 NR1D1 GPX2 MYO1D AIFM2 SLC25A6
PRKCZ VIPR1 CIMIP2A PLPBP AMN RIGI PRR5 PWWP2B CYP3A5 SNX9 CASP10 FGF18 DNAH3 RALGDS RAB15 SRD5A1 USP30-AS1 DNAJB12 IFITM1 SPPL3 MPIG6B GGT1 SNORA27 TNFRSF6B CLTB
NAA60 SLC39A5 B4GALT7 MT-TF PHYKPL MT-TP SLC67A1-AS CTSH SIRAL2 SIRT7 HLA-C GBP3 MELTF ABRACL PEX7 R3HDM4 GLTPD2 AAMP SLC6A8 MADD CCNI2 AP5Z1 OASL MLLT6 RHOB
CNNM4 ISG20 RNF6 CTDSP1 CRYBG2 WFIKKN1 LGALS4 AHCYL2 EFNB2 THRA ABHD17C KGD4 RAB20 COX5B CTBP1 ATP6V0C PLEKHM1 POR BICDL3P SPATA13 RXRA C2 ACP2 AJM1 SIM2
IL15RA CRACR2B MACROD1 MELTF-AS1 RAD50 HNRNPAB PCDH1 CHLSN MAOA CDC42EP2 PRXL2B SH3YL1 KLF16 PRKAR1B PCBD1 SLC16A4 JUP KLF3-AS1 NDUFA10 MIR616 TMEM87B SPOUT1 CGREF1 ELFN2 MAFK
KCTD5 MKRN1 RAB11FIP1 SHISA5 TNFAIP3 OAS2 CBX4 UBE2L6 STX18 PDLIM1 JUNB USP12 LNX2 TCF7L2 SEL1L3 LGALS3BP APOBR AGPAT3 LOC143188 TOR1B GSTP1 IFIT1 CYSTM1 LAMP1 ARRDC4
RAB3IL1 PNPLA2 ZNFX1 LOC100129550 GRHL3 DLGAP1-AS2 KRT80 SPTLC2 SNORA17B SLC9A3-OT1 SMKR1 TOR2A SEMA4G PLS1 ZNF664-FAM101A SLC2A1-DT VIL1 FAM222B MYBPC3 TMEM86A SBSPON PRELID1 CLIP2 ADORA2B PPL
SLX9 OCLN SLC5A10 CYB5B REXO4 HOXB3 RASSF7 PPDPF MIR3153 H1-0 SLC38A10 WHAMM PCYT2 SCARNA17 RACK1 SNORA33 SLC41A2 HSPA9 PRMT2IP CHAC1 DDX54 LOC100294033 CEBPB NDUFS3 GRK6
CALCOCO1 WFS1 RALB AGAP3 LGMN GPRC5A OCIAD2 MYD88 DDX60L APOL6 INO80B MT-TT RPLP2 GOLGA2 MYRF CCDC6 LRRC8A TRIM36 SCARNA9 LDAF1 BBC3 ABHD16A GSDMA TMEM187 LOC389831
IFIT5 PCBD2 PHPT1 PIWIL4 TRIM56 HCP5 ST14 SNORD102 IRF2BP2 NIT2 MLXIPL VDAC2 PCED1B LCMT1 IGBP1 NSA2 SYS1-DBNDD2 PARP10 D2HGDH APOL1 SP110 LY75-CD302 PTPMT1 MOB3C TM9SF3
GDPD3 HS1BP3 TLCD2 GNPDA1 NUDT4 RPS6KA4 PYCARD-AS1 SLC25A43 MRPL57 MAPK3 MAP3K13 UBALD1 TRAP1 PALD1 ROCK2 NPRL3 FLJ21408 C1orf226 BCL2L1 ZFP36L1 CLCN7 TIMM17B PIK3AP1 MZT2B TXN
LOC100131262 VDR HOXB9 PRICKLE3 SET MYH7B SLC12A2 NT5C STEAP2 HLA-A GFER NELFA ALDH3B1 IFIT3 PRR7 DNAH12 PAXX THAP4 SELENBP1 TMC4 CLDN4 SLIT1 TRIM14 CD47 EPS8L2
RPS2 VPS37B TRABD2A MAP3K8 RPP25 TMEM214 TINAGL1 HPCA DOCK6 NIBAN2 PLPP5 SIGIRR TBC1D14 PIM3 AXIN2 RAD51B FAM151A APOL2 MT-ATP8 FNTA TAF10 STK11 TRANK1 LDLRAD2 ZMIZ2
URGCP BAIAP3 EPS8L1 ST6GALNAC4 TMEM141 MRPL23 WFDC3 SLC27A4 CAB39L FTH1P3 ADM2 EFHD2 ZFP62 CHRNE TLNRD1 ARSD SCAMP2 GSS SQSTM1 MTMR11 GALNT6 MT-ATP6 DYNLRB1 SEC11A SDSL
SYBU TNNC1 SLC1A1 BAIAP2 PYCARD UBAP2 GRAMD1C SLC52A2 MAP2K6 FZD5 JDP2 SKA3 APOL4 RNF10 MRM1 LOC100287896 TADA2B GIT1 NFKBIZ TRAF2 FAM234A MLEC ZDHHC20 POMP ZFPL1
ALDH18A1 MID1IP1 MRM2 PSMB8 KCTD11 IQCE FCHSD1 ZC3H12A SNORD36C EEFSEC RPUSD1 IFIT2 WIPF2 SLC35F6 NFE2L3 MUC4 PRDX5 PHLDA2 KLF4 DBNDD2 MAST2 SIPA1L1 RAB40B KDM7A-DT IL4R
ARHGAP27P1 MARVELD2 PLEKHG3 LCOR F2RL1 ZNF213 CACFD1 NOS3 TSPAN3 RPL6 CEACAM1 OSBPL5 ABCB8

Low expression (738):
NUDT17, PTAR1, ARK2N, SMC5, PMS2P5, RGS5, SOS1-IT1, SDE2, SS18, CEP78, ZBTB41, RFK, PDCL, MED20, ITGA10, ARNT, RO60, EID2B, CENPC, NUP133, WDR47, HMBOX1, PEX19, ABHD17B, PHTF2,
ASB14, CD160, LOC100507071, RTCA-AS1, FTO, IKZF2, PABIR1, ZNF426, PHIP, POLR3F, OAZ2, PRP4K, MON2, TRAPPC8, MIR4742, FAM13A-AS1, FPGT-TNNI3K, APPL1, STXBP4, WDR7, ATRN, FAM86DP, SEC22C, GORAB, FJX1,
BBS4, CEP350, GPLD1, XPO7, PI4KB, HACE1, DENND4A, MTMR9, ZNF274, ZC3H11A, TOR1AIP1, ZNF106, LANCL1, PCOLCE-AS1, SNORD97, PIAS2, UBR1, CILK1, SENP7, RNGTT, PIP5K1A, TTI2, CHN1, C20orf96, COPS4,
ZNF546, RASA4B, LIX1L, EID2, NBPF12, LOC100507053, ZBED6, TNFRSF13C, INTS10, NUCB1, LOC100506023, BMS1P20, GHRLOS, OAZ3, TMX3, FECH, NSL1, DDX59, POLR2B, AP1G1, GON4L, MIA3, ZNF24, ZNF833P, CNOT7,
WRN, SMARCAD1, SLC2A13, DCTN6, UPK3BL1, KCTD9, CTDSPL2, ZNF419, IPO9, C18orf54, TIPRL, PRKAR1A, RASGRP1, TTBK2, LMAN1, MTMR10, ZBTB37, SUMO1P3, ZNF134, POLR2J3, ZNF778, RAB3GAP2, KIAA0513, R3HCC1, ZNF264,
AURKC, PRMT9, KLHL20, SNORD1C, ILF2, CHD9, TTC28, CDC73, VPS45, CLASP2, HERC1, MCPH1, CNTF, CAND1, CCSAP, FXN, MAPK14, WDR91, MANEA, WDR26, SCAMP3, SP4, GTF2A2, RCOR3, ZNF271P,
ABCB10, NUP153, ZNF304, RAB14, NUCKS1, TAF2, POGZ, FEM1B, PIK3C3, ZNF322, EYS, UBR3, GBE1, CATSPERE, MUSTN1, PHF3, MIB1, TPGS2, SLC39A6, ELP1, LRRC40, ARPP19, REV3L, LINC01140, RIT1,
TLE6, CCAR2, CEP85L, ASPM, VPS37A, EIF1B-AS1, ZNF812P, PTOV1, ZNF25, TIMM21, TADA1, KPNA5, ATP6V1B2, SIRT4, DNAAF9, MIR3934, GPR156, MRPL9, LNPK, TMED5, MDH1B, TTC33, INTS9, CDC50A, ENTPD1-AS1,
ZNF773, TNKS, LOC100506136, TMED8, CC2D2B, FAM43A, TYMS, HSDL1, EXOC5, ITPR2, LHB, SLC17A7, EDEM3, ABCA12, OIP5-AS1, NETO2, FBXO9, FAM168A, CDC7, GET1, ANKRD44, FAM13A, TGFBR1, TSNAX-DISC1, KPNA6,
ITGAE, CCNT1, CDC5L, IER3IP1, ENTPD1, CENPL, BLOC1S6, UQCC2, ADAMTS6, ZYG11B, MAST1, INKA2, MBD1, KRABD3, KIAA1328, HDIP1, LINC01134, MAK16, DBT, LEPR, RFX5, SMC5-DT, SKA1, ARL6, BBS9,
SMC2, SMAD2, UHMK1, COL4A3, GUSBP2, USP34, PIGK, CHMP7, PGAP1, AZI2, SMG8, CDCA2, RNF111, CEP170, ODAD1, ZMYM4, COMMD3, TDP2, GAPVD1, G3BP2, RTBDN, PTBP2, GLT8D2, ELP2, PIAS3,
SLC71A1, CARNMT1, LINC00662, UBE3A, DEPDC1, TSTD3P, COX7A1, ASF1A, LOC390806, RC3H2, TUBGCP5, ADHFE1, WDR88, ADNP2, GPATCH2, ENOSF1, BBS7, LRRC39, PPM1L, BOC, MIGA1, ZMAT3, LOC202181, SRP9, VN1R1,
GPR137C, FPGT, PRKACB, POLR2J2, DDI2, ZNF396, KIF14, MTR, STARD9, LRRC8C, ZNF576, POLI, SLC25A44, SRSF11, GAMT, ZFR, SEC23B, PRUNE1, BPGM, GTF2A1, ZNF236, VPS13A-AS1, RELCH, DHX9, HCFC2,
ARSB, DDX17, ALG6, GINS1, SCFD2, SMAD4, PARP1, DDX20, FSD1L, PBK, FBN1, HEATR1, MAP3K7, HSPB6, SNORD37, EXTL2, MPHOSPH9, NRDC, NUF2, DNAJC25-GNG10, C11orf16, RPS15AP10, CASP8AP2, SLC4A7, LOC100505991,
LINC01431, MEIOC, TTLL7, CCDC126, VKORC1, FBXO42, RNF20, TCP10L, ARSK, CDC42SE1, SOAT1, PPP5D1P, DTNB, NEK7, SCLT1, TOMM6, HAUS1, ARID2, HELQ, TSNAX, KIAA1586, UCP3, ARHGAP24, RPS6KC1, PPOX,
HCST, ATF2, DTL, ANKRD50, SARAF, C21orf91-OT1, SNORA71A, EFHC1, DSTYK, LOC100506674, SLC11A1, HMGN3, TTC28-AS1, RAB27A, TSPYL1, LOC100128908, SLC39A8, LOC374443, SCPEP1, LEPROTL1, C9orf40, SNORD20, SAP30, EIF2B3, MRPS21,
DPP8, THAP5, RPRD1A, DNMT3B, SRPK2, TAF11, RAD54B, PCOLCE, ELF2, EPHA4, ZNF225, FTO-IT1, C18ORF21, DYNC2H1, PRKAB2, IKBIP, QSER1, MARCHF7, VPS13B, CCDC88A, MPC2, EPG5, MTX3, NOMO1, PPIP5K2,
XPR1, ZNF184, SNAPIN, USP14, FAM20B, ZNF281, EID1, RRM2B, MRPS14, HEATR3, CSTF2T, WDFY2, PRIM2, ZFP1, RTTN, LINC01521, LOC100289098, C1orf52, NVL, ZNF496, FKTN, JARID2, STX6, ZNF333, KCTD20,
ZNF439, MTDH, SIKE1, SOX7, DUSP12, PIKFYVE, PARD6G-AS1, SMIM13, EEF2K, DUSP19, LYRM2, DR1, NFYA, NEK1, SLC25A17, ZNF780A, C4orf46, HECTD2, TIMM17A, ESCO2, STRN, ANKRD6, KIF5B, RTL8C, LOC100507306,
ZKSCAN4, MAP3K3, LOC341056, CCDC117, TMEM183A, CTHRC1, PEX2, CDKL5, IQCC, DNAJC27, COL5A2, GNRH1, TP53BP1, PCDHB9, DCK, ATP7A, ZNF772, IFT122, USP46, SNORA14B, NRAS, PCM1, KAT2B, ZSCAN16-AS1, UBA2,
CLN8, INTS7, CEP85, AGO1, ATF6, ZNF618, KLHL11, FRRS1, STAR, SLC26A5, UBE2G1, CLTC, AMPD1, ZSCAN26, SNX1, HPF1, LOC100294145, KBTBD6, ZNF821, PANK3, ADH5, INTS3, RINT1, KBTBD3, SIRPB2,
LEPROT, BRMS1L, SSH2, CDKN2C, ZKSCAN3, ADCY10P1, PRKAR2A, CABP7, RRAGB, LOC730101, NBAS, ERCC4, SLC30A3, TMED10P1, MTNAP1, RFTN1, KNL1, PPP3CC, GTSE1-DT, SNAP47, RBBP9, AGPAT5, KLC3, PPP3CB, ZNF641,
CAPN7, LRFN1, MDC1, RCOR2, CKLF, TRIM46, BCL2, CRLF1, INVS, CKLF-CMTM1, GPRASP3, DDX19A, ANP32E, SHOX2, ZFP91-CNTF, RNF138, ZNF85, SLC6A16, USP13, BOLA3-DT, C1QL4, HSD17B6, TRIM32, CREM, CCDC25,
MAN1A2, LOC100130157, CLUL1, ST3GAL3, CDK5RAP2, EPOR, TRIP12, RAB29, ERI1, RFX7, PBRM1, CCDC7, ZC3H7A, FAN1, FAM171A2, TAF1B, ARL2BP, METTL13, GTF2H4, KATNBL1, LOC729737, TFAP2E, HDHD2, RLF, MOB1B,
SPRTN, DRC9, PPT2-EGFL8, RHBDL3, EYA3, SPATS2, ROCK1, TATDN3, ZBTB24, GPR75-ASB3, EOGT, PPP6C, SLC35B4, CIAPIN1, ODAD3, RIC1, RAB23, GNRH2, RASSF8, NEK10, TYMSOS, HAUS2, BBS10, NEU3, PHF20L1,
LINC00339, ZNF337, ASCC3, RPAP2, DNAJB5, LINC00926, SMAP2, TUBB4A, PSRC1, NSUN4, LINC00641, BLTP3B, ZFP91, RUFY2, CEP97, NANP, RBBP5, DUT, INTS2, UCHL5, CCP110, XRCC6, DNAH7, TDG, GALNT1,
RAB38, ZRANB2, ZNF248, MSH6, ELP3, ANKRD17, EXOG, CXXC1, NUDT3, NIPSNAP3B, ASB3, SUSD5, CNPY4, WDR37, TBCE, IPO8, UROD, LOC732360, NEIL2, INTU, DLG2, LOC100507156, CCT3, BTF3L4, TRIM33,
UBXN8, C3orf38, PARD6G, MMUT, TET1, POFUT3, SMCHD1, MCM10, RRP15, WHAMMP3, SECISBP2L, XRN2, TP53BP2, DDX3X, PMS2P4, LYSMD1, LOC100507547, TM7SF3, ASH1L, ZNF2, FRMD6-AS1, TXNL1, UBE2E3, PMF1-BGLAP, B9D2,
LOC100506844, JADE1, FBXW2, LSM10, ARL13B, NBEAL1, LTN1, NOP10, ADAT1, TUBB, COL2A1, P3H1, USP49, MAPDA, ZNF451, PTP4A1, MTMR7, ARMCX6, ZRANB2-AS1, QRICH1, CAVIN4, SLC26A10P, URB2, GSPT2, CCDC106,
LRFN3, TET2, TASOR, ZNF407, TIAM1, GPR155, POLR1HASP, SH3BP5L, ABCE1, NFATC3, RAB18, IRX5, ANKLE1
